# FOXJ2 (forkhead box J2)

Organism: Homo sapiens
Source: ChEA3 tissue library, muscle
Content: genes co-expressed with the factor in samples of this tissue

Co-expressed genes (300):
DCAF5 ZNF592 MEF2D DENND4B TRAPPC9 IKZF4 MAU2 ZHX2 USP2 NFATC1 EPS15L1 PCIF1 MVB12B CRY2 EEF1A2 LDB3 SATB1 TOB2 CBX7 SYPL2 SEMA6C RPRD2 RANBP10 ILRUN CNKSR1
STIM1 IQSEC1 CS THRA FBXW4 SPEG PPP1R1A PROB1 KLHL38 SLC29A2 FYCO1 DYRK1B JPH1 RNF10 RXRA C10orf71 KCNA7 TMOD1 PIP4K2B MLLT6 CNNM4 FOXO4 ZER1 CTDNEP1 LRRC20
TRIM54 TEF OSBP HIF1AN SYNPO ZNF853 TADA2B CELSR2 PHF2 TMEM94 CAMK2A SBK1 MLXIP VPS4A CAMK2B RGMA CARM1 DCAF8 MAPT WDTC1 TMEM201 FAAH ACSS2 TAF4 MN1
TBC1D17 FXYD1 TCEA3 ADSS1 RMND5B MAOB ARAF NEURL1 RNF157 ASB10 RASA4 NFIC ASB16 TOB1 SMTNL2 TLE2 TFEB ZNF710 MAP2K7 C22orf39 ZNF423 IPO13 ART1 AKAP1 SEMA4D
CACNG1 ALKBH5 PDK2 TMOD4 OGDH STAT5B TRAK1 MYLK2 TRIM7 ZNRF1 ATP2B2 SP2 SMTNL1 LBX1 PTP4A3 NATD1 POU6F1 KCNJ11 RCSD1 VAPB KANSL3 VWA7 GYS1 ACO2 CLCN1
ADHFE1 CLIC5 RERE TMEM143 SDHA ASB15 SOBP CRAT SLC24A3 ALDH5A1 CLUH PDE4A ANKRD23 CHRNA10 DUSP26 PYGM FHL3 PANK4 COX6A2 PFKFB1 COQ8A UCKL1 PLA2G4F CACNG6 PHKG1
UBE2G1 KCNT1 ZNF784 RBM38 PLPP7 TMEM38A SCN4A UBAC1 NRDC CAND2 CMBL HHATL MYOZ3 CAP2 PLCD4 HADH KCNJ12 LRRC14B AMIGO1 SCN1B PRKACA RASD2 RPL3L NFE2L1 CACNB1
SUOX USP19 IL17D GPT2 IDH2 MDH2 TSPAN7 P2RY2 FHOD1 DVL1 ECH1 RBM24 ASB8 NMNAT3 RORC ATP2A1 CDKN1B PRPF40B TMEM52 ORAI1 MFN2 EZH1 NDRG2 CCDC69 PPM1J
DMTN ASB2 ZNF672 MAST2 SPATA2 MBP PGM1 CBFA2T3 MED14 MAMSTR EEPD1 ACTN2 GAMT NFIX ARX HRC CASTOR3P ACHE NTF4 AP3S2 ALDH1L1 JPH2 KIF1C RCOR3 ZNF76
ZNF865 RNF123 PNPLA7 DYNLL2 HJV RPUSD4 WNK2 TNNC2 NKAIN1 PPP3CB STBD1 UBE2D4 MAPK12 GID4 MTARC2 ST3GAL3 CCDC97 MYADML2 LDHD EIF4E3 SRRD RAB5B MAF1 CPT1B TBC1D4
ARHGEF10L LGI4 GSTM4 DBNDD2 ALDH4A1 BHLHE41 STAC3 DIP2C CACNA1S DUSP29 PEX5 DGKZ TCAP KBTBD12 MYO18A APOBEC2 ATP1A2 NLRX1 CORO6 FITM1 TLE1 PACSIN3 RTN2 ASB12 UBE2QL1
HPN TRIP10 PATL1 ACADS GOT2 HSPB8 PRKN AGPAT3 DAB2IP PPM1B SYNGR2 CIROZ IMPA2 EEFSEC MYLIP CYTH1 POLL RILPL1 REPIN1 MIB2 FEM1A TPPP SLC6A8 ARHGEF15 ARMH3
